RARG (retinoic acid receptor gamma)
Homo sapiens, ChEA3 tissue library, skin

Content: genes co-expressed with the factor in samples of this tissue

Co-expressed genes (300):
ZBTB7B, CNOT12, MINK1, RXRA, JUP, PKP1, HR, SH3GLB2, EFNA3, EPHB3, FOXN1, EPS8L2, IL17RC, SLC6A9, SACK1G, TOLLIP, RAB40C, CDC42BPG, TRIM29, PLEKHN1, ULK1, PKP3, DNAJB2, EVPL, TOM1L2,
PPP1R13L, RAPGEFL1, HDAC5, KIFC2, CEP170B, ACAP3, EPHB6, PLD2, LYPD3, HSPB1, SPSB3, LDB1, LAD1, ARHGEF4, RBBP8NL, ANO9, ZNF385A, IMPA2, RNH1, NHSL3, MAP3K6, TMEM79, LY6D, KLC3, HS3ST6,
OPLAH, STAT6, CEBPA, PLEKHH3, MIB2, ADAM15, GPC1, TNK2, WDTC1, YPEL3, PPL, DGCR2, CAMSAP3, BAIAP2, USH1G, CA12, IFFO2, WNT4, SEPTIN5, B4GALNT3, LYNX1, CALCOCO1, TMEM259, NR1D1, NAPA,
PPFIA3, CRYBG2, PLEKHG5, PLCD1, GRHL3, ATF6B, CAPN1, MARK2, SEMA3F, LLGL2, FURIN, TENT5B, SNX33, STIM1, KLK11, SSH3, HIP1R, DUOXA1, PLA2G4F, ESRP2, TLE5, DMKN, CTDSP1, SACK1H, TEF,
SYTL1, RALGDS, CLTB, PLXNB2, IRX4, SLC27A4, FBRS, AC007325.2, ACADVL, ALS2CL, PIM1, GRK2, TMEM63B, ANO8, JUNB, TSNARE1, UBXN6, PER1, TMEM184A, ZSWIM8, DUOX1, PLA2G4B, WBP2, TOM1, ALDH4A1,
ZER1, MAPRE3, IL17RE, DTX2, CEBPD, MAPKBP1, LGALS7B, ITPKC, GNB2, ARHGEF10L, ARHGEF37, TEAD3, SULT2B1, NOTCH1, PAK6, MKNK2, PLCH2, LRSAM1, EVI5L, TSC22D4, ABHD17A, DAB2IP, RHOV, MARK4, CEBPB,
CC2D1A, LTBP4, ZBTB22, MAP1LC3A, ZDHHC5, NGEF, SCAMP2, GRB7, NPEPL1, MYO18A, THEM5, KREMEN1, KLF13, MBD6, AP2A1, REXO1, DLGAP4, NLRX1, C6orf132, CCDC120, CIC, PNPLA2, EFS, LMNTD2, PLEKHM2,
GGT6, ETS2, SLC66A2, ZNF750, STK11, ZNF467, ANKRD35, SBSN, MAP7D1, DOCK6, ZDHHC3, SCRIB, ULK3, ARAP1, INAVA, SEMA4A, SBF1, ZNF524, CARMIL3, SBNO2, MFSD2A, USF2, D2HGDH, LRP10, FHIP2B,
VIPR1, SLC44A2, KCNK7, CRIP2, VPS51, PITPNM3, MOB2, REEP4, TINCR, CTDSP2, CYP4F22, CASZ1, BICDL1, BNIPL, NIPAL4, CBLC, PDLIM2, VPS37C, PRKD2, NYNRIN, GRN, NOXA1, WNT3A, MICALL1, ELMO3,
GIPC1, TGM1, LTB4R2, KCTD11, FZR1, TBC1D9B, TRIM47, EVPLL, ZDHHC1, RAB11B, EPS8L1, FAM193B, ZNF710, NBEAL2, CRY2, MROH1, COL16A1, EPN2, KLF4, SFN, SREBF1, ANAPC2, NOTCH3, PWWP2B, KCTD15,
FKBP8, ATG9B, CRABP2, CALML5, PLCD3, FGFR3, PHYHIP, SPTBN2, ALOXE3, C2CD4D, CPTP, BTBD2, PTPN23, SUN2, PGLYRP3, DEGS2, SDC1, SPINT1, KRT78, ABLIM2, NUCB1, ELOVL1, DEGS1, LIMK2, GAS2L1,
PINK1, ST14, MAPK13, ALDH3A1, CENPT, NAPRT, SH3GL1, RP11-1212A22.1, HSF1, GJB3, ASAP3, MNMIP1, ARHGAP27, PLXNB1, SYNGR2, GRAMD4, PTK6, TBC1D10A, SH3BP1, RELA, ITPR3, COXFA4L2, ERF, DVL1, TBC1D17
